Charcot-Marie-Tooth disease axonal type 2JJ
Danio rerio, Alliance of Genome Resources disease annotations

A Charcot-Marie-Tooth disease type 2 that is characterized by adult onset of distal sensory impairment and distal muscle weakness and atrophy predominantly affecting the lower limbs and that has material basis in heterozygous mutation in the BAG3 gene on chromosome 10q26.

Identifier: DOID:0051043
Synonyms: Charcot-Marie-Tooth neuropathy, type 2JJ; CMT2JJ
Parent terms: is a Charcot-Marie-Tooth disease type 2; is a autosomal dominant disease
Evidence codes: IEA electronic annotation

Associated genes (1):
- bag3 (BAG cochaperone 3): implicated via orthology, IEA based on BAG3 (Hsa)
